GO term: phospholipase C-activating adrenergic receptor signaling pathway
Species: Canis lupus familiaris
Database: Gene Ontology annotations
Description: A phospholipase C-activating receptor G protein-coupled receptor signaling pathway initiated by ligand binding to an adrenergic receptor on the surface of a target cell, and ending with the regulation of a downstream cellular process, e.g. transcription.
Identifier: GO:0071882
Parent terms: is a phospholipase C-activating G protein-coupled receptor signaling pathway; is a adrenergic receptor signaling pathway
Aspect: biological process
Evidence codes: IEA electronic annotation

Genes annotated directly (1):
- ADRA2A (adrenoceptor alpha 2A): involved in, IEA
